Organism: Schizosaccharomyces pombe
Source: PomBase single-locus phenotype annotations

Genes whose perturbation gives this phenotype (3):
- clr3 (class 2 histone deacetylase Clr3): clr3delta (deletion, Chromatin immunoprecipitation experiment) PMID:21211723
- hrp3 (CHD family chromatin remodeller Hrp3): hrp3delta (deletion, Other) PMID:22990236
- asf1 (histone H3-H4 chaperone Asf1): asf1-1 (amino_acid_mutation, Not assayed or wild type, Chromatin immunoprecipitation experiment) PMID:21211723

Further genes annotated to more specific terms (1):
- top1 (DNA topoisomerase I)

Phenotype: decreased nucleosome occupancy in euchromatin
A cellular process phenotype observed in the vegetative growth phase of the life cycle in which nucleosome occupancy is lower than normal in regions of euchromatin. Nucleosome occupancy measures the tendency for DNA in a given region to be packaged into nucleosomes.
Identifier: FYPO:0005516
Synonyms: decreased nucleosome occupancy in euchromatin during vegetative growth; reduced nucleosome occupancy in euchromatin
Parent terms: is a abnormal nucleosome positioning in euchromatin; is a decreased nucleosome occupancy
Child terms with annotated genes: decreased nucleosome occupancy at highly transcribed RNA polymerase II genes (1)
